Organism: Mus musculus
Source: CellMarker 2.0
Tissue: Intestine
Condition: Invasive adenocarcinoma

Marker genes (1):
- Cd8: experiment (PMID 34496236)

Cell type: Cytotoxic T cell, Intestine, Invasive adenocarcinoma
Cell Ontology: CL:0000910
Papers: Tumor-initiating stem cell shapes its microenvironment into an immunosuppressive barrier and pro-tumorigenic niche. Cell reports 2021 (PMID 34496236)
